GO term: natural killer cell proliferation
Species: Sus scrofa
Database: Gene Ontology annotations
Description: The expansion of a natural killer cell population by cell division.
Identifier: GO:0001787
Synonyms: NK cell proliferation
Parent terms: is a natural killer cell activation; is a lymphocyte proliferation
Aspect: biological process
Evidence codes: IEA electronic annotation

Genes annotated directly (3):
- ELF4 (E74 like ETS transcription factor 4): involved in, IEA
- EMP2 (epithelial membrane protein 2): involved in, IEA
- SLAMF1 (signaling lymphocytic activation molecule family member 1): involved in, IEA
